GO term: lipid binding
Species: Sus scrofa
Database: Gene Ontology annotations
Description: Binding to a lipid.
Identifier: GO:0008289
Parent terms: is a binding
Child terms with annotated genes: lipopolysaccharide binding (40); steroid binding (70); fatty acid binding (27); phospholipid binding (312); triglyceride binding (2); isoprenoid binding (18); diacylglycerol binding (64); lipid antigen binding (5); sphingolipid binding (14); glycolipid binding (16); lipopeptide binding (9); fatty acid derivative binding (14)
Aspect: molecular function
Further genes annotated only to more specific terms: 471
Evidence codes: IBA biological aspect of ancestor; IEA electronic annotation; ISS sequence or structural similarity

Genes annotated directly (6):
- ACADS (acyl-CoA dehydrogenase short chain): enables, IBA; IEA
- BIN3 (bridging integrator 3): contributes to, IBA
- FIS1 (fission, mitochondrial 1): enables, IBA
- GLTP (glycolipid transfer protein): enables, ISS PMID:15287756
- SCARB1 (scavenger receptor class B member 1): enables, IBA
- UNC119 (unc-119 lipid binding chaperone): enables, IBA; IEA

Genes annotated directly: enables, IEA (100):
- A0A287B9U4
- A0A8W4FFD2
- A0A8W4FH83
- ACBD6 (acyl-CoA binding domain containing 6)
- ACOT11 (acyl-CoA thioesterase 11)
- ACOT12 (acyl-CoA thioesterase 12)
- ADORA2A (adenosine A2a receptor)
- ANXA6 (annexin A6)
- APOA1 (apolipoprotein A1)
- APOA2 (apolipoprotein A2)
- APOA4 (apolipoprotein A4)
- APOA5 (apolipoprotein A5)
- APOC3 (apolipoprotein C3)
- APOD (apolipoprotein D)
- APOE (apolipoprotein E)
- APOH (apolipoprotein H)
- BAD (BCL2 associated agonist of cell death)
- BAX (BCL2 associated X, apoptosis regulator)
- BLNK (B cell linker)
- BPI (bactericidal permeability increasing protein)
- BPIFA1 (BPI fold containing family A member 1)
- BPIFA2 (BPI fold containing family A member 2)
- BPIFA3 (BPI fold containing family A member 3)
- BPIFB1 (BPI fold containing family B member 1)
- BPIFB2 (BPI fold containing family B member 2)
- BPIFB3 (BPI fold containing family B member 3)
- BPIFB4 (BPI fold containing family B member 4)
- BPIFB5 (BPI fold containing family B member 5)
- BPIFB6 (BPI fold containing family B member 6)
- BPIFC (BPI fold containing family C)
- CERT1 (ceramide transporter 1)
- CRABP1 (cellular retinoic acid binding protein 1)
- CRABP2 (cellular retinoic acid binding protein 2)
- DGKA (diacylglycerol kinase alpha)
- DGKG (diacylglycerol kinase gamma)
- DLC1 (DLC1 Rho GTPase activating protein)
- ESYT1 (extended synaptotagmin 1)
- ESYT2 (extended synaptotagmin 2)
- ESYT3 (extended synaptotagmin 3)
- FABP1 (fatty acid binding protein 1)
- FABP2 (fatty acid binding protein 2)
- FABP3 (fatty acid binding protein 3)
- FABP4 (fatty acid binding protein 4)
- FABP5 (fatty acid binding protein 5)
- FABP6 (fatty acid binding protein 6)
- FABP7 (fatty acid binding protein 7)
- FER (FER tyrosine kinase)
- FYB1 (FYN binding protein 1)
- I3LN83
- LBP (lipopolysaccharide binding protein)
- LOC100621260
- LOC145303668 (peripheral myelin protein 2-like)
- LTC4S (leukotriene C4 synthase)
- MTTP (microsomal triglyceride transfer protein)
- MVB12A (multivesicular body subunit 12A)
- MVB12B (multivesicular body subunit 12B)
- OSBP (oxysterol binding protein)
- OSBP2 (oxysterol binding protein 2)
- OSBPL10 (oxysterol binding protein like 10)
- OSBPL11 (oxysterol binding protein like 11)
- OSBPL1A (oxysterol binding protein like 1A)
- OSBPL2 (oxysterol binding protein like 2)
- OSBPL3 (oxysterol binding protein like 3)
- OSBPL5 (oxysterol binding protein like 5)
- OSBPL6 (oxysterol binding protein like 6)
- OSBPL7 (oxysterol binding protein like 7)
- OSBPL8 (oxysterol binding protein like 8)
- OSBPL9 (oxysterol binding protein like 9)
- PACSIN1 (protein kinase C and casein kinase substrate in neurons 1)
- PACSIN2 (protein kinase C and casein kinase substrate in neurons 2)
- PACSIN3 (protein kinase C and casein kinase substrate in neurons 3)
- PCTPA (phosphatidylcholine transfer protein A)
- PDZD8 (PDZ domain containing 8)
- PLTP (phospholipid transfer protein)
- PMP2 (peripheral myelin protein 2)
- PPARA (peroxisome proliferator activated receptor alpha)
- PPARD (peroxisome proliferator activated receptor delta)
- PPP1R1B (protein phosphatase 1 regulatory inhibitor subunit 1B)
- PRLR (prolactin receptor)
- PSAP (prosaposin)
- RBP1 (retinol binding protein 1)
- RBP2 (retinol binding protein 2)
- RBP4 (retinol binding protein 4)
- RBP5 (retinol binding protein 5)
- RBP7 (retinol binding protein 7)
- SNF8 (SNF8 subunit of ESCRT-II)
- SPART (spartin)
- SPHK1 (sphingosine kinase 1)
- STAR (steroidogenic acute regulatory protein)
- STARD10 (StAR related lipid transfer domain containing 10)
- STARD13 (StAR related lipid transfer domain containing 13)
- STARD3NL (STARD3 N-terminal like)
- STARD4 (StAR related lipid transfer domain containing 4)
- STARD5 (StAR related lipid transfer domain containing 5)
- STARD6 (StAR related lipid transfer domain containing 6)
- STARD7 (StAR related lipid transfer domain containing 7)
- STARD8 (StAR related lipid transfer domain containing 8)
- SYT1 (synaptotagmin 1)
- TREM2 (triggering receptor expressed on myeloid cells 2)
- TWNK (twinkle mtDNA helicase)

Genes annotated directly: enables, IEA; IBA (6):
- COQ9 (coenzyme Q9)
- LOC100156062 (apolipoprotein L3)
- LOC106510284 (apolipoprotein L3)
- TEX2 (testis expressed 2)
- APOLD1 (apolipoprotein L domain containing 1)
- APOL6 (apolipoprotein L6)
